Gene set: dna replication-dependent nucleosome organization
Species: Homo sapiens
Database: Harmonizome dataset GO Biological Process Annotations 2015
Description: The formation or destruction of chromatin structures on newly replicated DNA, coupled to strand elongation. (Gene Ontology, GO_0034723)
Link: http://amigo.geneontology.org/amigo/term/GO:0034723
Set type: biological process

Genes (8):
- ASF1B (anti-silencing function 1B histone chaperone)
- NASP (nuclear autoantigenic sperm protein)
- CHAF1B (chromatin assembly factor 1 subunit B)
- RBBP4 (RB binding protein 4, chromatin remodeling factor)
- ASF1A (anti-silencing function 1A histone chaperone)
- CHAF1A (chromatin assembly factor 1 subunit A)
- IPO4 (importin 4)
- HAT1 (histone acetyltransferase 1)
